Organism: Schizosaccharomyces pombe
Source: Gene Ontology annotations
Aspect: molecular function
Evidence codes: IEA electronic annotation; ISO sequence orthology

Genes annotated directly (1):
- abz2: enables, IEA; ISO

GO term: 4-amino-4-deoxychorismate lyase activity
Catalysis of the reaction: 4-amino-4-deoxychorismate = 4-aminobenzoate + H+ + pyruvate.
Identifier: GO:0008696
Synonyms: aminodeoxychorismate lyase activity
Parent terms: is a oxo-acid-lyase activity
